# decreased prostate gland dorsolateral lobe weight

Organism: Mus musculus
Source: Mouse Genome Informatics, Mammalian Phenotype annotations of single-gene genotypes

reduction in the average weight of the rodent prostate lobe that lies in the triangular area between urethra and seminal vesicle

Genes whose perturbation gives this phenotype (2):
- Ahr (aryl-hydrocarbon receptor): Ahr<tm1Bra>/Ahr<tm1Bra> PMID:12151645
- Cdkn1a (cyclin dependent kinase inhibitor 1A): Cdkn1a<tm1Tyj>/Cdkn1a<tm1Tyj> PMID:16014817

Identifier: MP:0031366
Synonyms: decreased DLP weight; decreased dorsolateral prostate lobe weight; reduced DLP weight; reduced dorsolateral prostate lobe weight; reduced prostate gland dorsolateral lobe weight
Parent terms: is a abnormal prostate gland weight; is a small prostate gland dorsolateral lobe
